# deoxyribonuclease (pyrimidine dimer) activity

Organism: Macaca mulatta
Source: Gene Ontology annotations
Aspect: molecular function
Evidence codes: IEA electronic annotation

Catalysis of the endonucleolytic cleavage near pyrimidine dimers to products with 5'-phosphate.

Genes annotated directly (2):
- APEX1 (apurinic/apyrimidinic endodeoxyribonuclease 1): enables, IEA
- SLC25A16 (solute carrier family 25 member 16): enables, IEA

Identifier: GO:0033892
Parent terms: is a DNA endonuclease activity; is a hydrolase activity, acting on ester bonds
